increased number of heterothallic h- cells
Schizosaccharomyces pombe, PomBase single-locus phenotype annotations

A cell population phenotype in which a greater than normal number of cells in an originally homothallic (h90) population express M-specific information from the mat1 locus.

Identifier: FYPO:0005153
Synonyms: increased amount of heterothallic H- cells
Parent terms: is a cell population phenotype; is a abnormal phenotype

Genes whose perturbation gives this phenotype (1):
- cbp1 (ARS-binding protein Cbp1): cbp1delta (deletion, Other) PMID:18354497
